# lethal

Organism: Caenorhabditis elegans
Source: WormEnrichr library Phenotype AutoRIF Predicted zscore
Set type: genes predicted for the term from their co-expression with genes already linked to it

Genes (200):
F54E4.3, unc-103, F21D12.3, clip-1, unc-104, seb-3, tbc-8, dgk-1, gpa-7, M03C11.1, ckr-1, pdfr-1, bug-1, ckr-2, unc-17, clh-2, cmk-1, cpna-5, nssp-60, unc-13, ncx-4, dgk-3, F32B5.7, gpcp-1, snt-1,
sulp-1, gar-3, ilcr-1, ccb-1, trk-1, Y47A7.2, daf-5, shl-1, Y97E10AR.1, dop-2, nhr-4, arcp-1, cdka-1, kvs-3, mapk-15, unc-18, nhr-40, nanp-1, nep-11, gar-2, C35E7.4, dmsr-8, amt-3, sem-4, unc-14,
klu-1, F28E10.1, cfi-1, unc-73, ckk-1, plc-1, fbxa-152, srsy-2, trp-1, unc-2, nep-21, gar-1, C03H5.6, mpz-1, unc-80, ZK265.7, tag-180, pde-3, tpa-1, F19C6.3, C35E7.2, glc-3, twk-2, tba-5, frm-8,
prhg-1, sng-1, tom-1, unc-77, cah-6, frpr-18, unc-79, lgc-56, nrsn-1, arrd-17, sad-1, marc-5, pll-1, cah-2, DH11.5, unc-1, dgk-5, Y54G2A.26, unc-43, cha-1, exp-2, glb-24, snt-4, rgs-6, aex-6,
abts-3, H10E21.5, M02E1.1, nep-26, acy-2, rab-3, flp-1, tbc-16, aex-3, gpa-2, H01G02.3, npr-3, ZC581.9, K05F1.6, rgs-1, C46H11.10, C29H12.6, mfsd-6, ptp-3, che-12, unc-9, miz-1, nhr-157, rga-6, unc-7,
kcnl-1, dop-5, ubc-17, ptl-1, Y73F8A.5, unc-41, qui-1, pghm-1, dmsr-1, sul-2, egl-2, F54C9.7, avr-14, dyn-1, glb-25, nca-2, acy-1, npr-2, zag-1, pef-1, aat-5, olrn-1, lgc-39, nhl-3, jnk-1,
F54G2.1, ida-1, snt-3, daf-19, F07H5.4, pitp-1, sta-1, sipa-1, K09F5.6, slo-1, trp-2, nlp-8, T28D6.4, jip-1, F14B6.2, R10F2.5, odr-3, glr-5, unc-108, mgl-3, unc-10, pde-1, F10E7.9, W05H12.1, lgc-46,
sue-1, unc-36, cab-1, nssp-70, frm-3, tyra-3, rimb-1, cest-19, gbb-1, arrd-6, F33G12.6, syd-1, inx-1, rbf-1, madd-4, T28D6.5, T12A7.2, egl-21, cal-4, sol-1, fmil-1, nhr-1, nrx-1, F20D6.8, che-7
